PMC10168183-Data Sheet 2.xlsx-Table S13-Table S13 Overlapping Genes Between The MAPK3 Ppi String Network And The Turquoise WGCNA Co-Expression Module MAPK3
Homo sapiens, Enrichr library Rummagene kinases

Study: PMC10168183
Set type: gene sets mined from supplementary tables of open-access papers
Resource: https://rummagene.com/

Genes (12):
- DUSP6 (dual specificity phosphatase 6)
- DUSP3 (dual specificity phosphatase 3)
- TP53 (tumor protein p53)
- LCP2 (lymphocyte cytosolic protein 2)
- BRAF (B-Raf proto-oncogene, serine/threonine kinase)
- ATF2 (activating transcription factor 2)
- MAPK1 (mitogen-activated protein kinase 1)
- ARRB2 (arrestin beta 2)
- KRAS (KRas proto-oncogene, GTPase)
- SOS1 (SOS Ras/Rac guanine nucleotide exchange factor 1)
- NFKBIA (NFKB inhibitor alpha)
- RHOA (ras homolog family member A)
